Organism: Rattus norvegicus
Source: Rat Genome Database disease ontology annotations
Evidence codes: ISO sequence orthology; ISS sequence or structural similarity

Genes annotated directly (1):
- Fermt1 (FERM domain containing kindlin 1): ISO from CTD; ISO from OMIM; ISO from ClinVar PMID:12789646; 1 more

Disease: Kindler syndrome
A skin disease characterized by congenital blistering, skin atrophy, photosensitivity, skin fragility, and scaling.
Identifier: DOID:0060472
Synonyms: Bullous acrokeratotic poikiloderma of kindler and weary; Congenital bullous poikiloderma; FERMT1-RELATED CONDITION; FERMT1-RELATED DISORDERS; hereditary acrokeratotic poikiloderma of Kindler-Weary; Kindler's syndrome
Parent terms: is a epidermolysis bullosa; is a photosensitivity disease; is a periodontal disease; is a Blister
